# corpus cardiacum

Organism: Drosophila melanogaster
Source: Alliance of Genome Resources curated wild-type expression

Neuroendocrine structure that forms part of the ring gland. In the embryo and larva it is found around the floor of the aorta, just anterior to the brain (Dai and Gilbert, 1991; de Velasco et al., 2004, Nassel and Zandawala, 2020). It migrates posteriorly during metamorphosis (Dai and Gilbert, 1991) and is found posterior to the brain, near the proventriculus, in the adult (Nassel and Zandawala, 2020). It produces Adipokinetic hormone from late embryo to adult stages (Lee and Park, 2004).

Genes expressed here (37):
- Akh (Adipokinetic hormone): (adult stage, immunohistochemistry) PMID:28669758
- Atf3 (Activating transcription factor 3): (wandering third instar larval stage, in situ reporter) PMID:22851689
- Bacc (Bacchus): (wandering third instar larval stage, in situ reporter)
- Burs (Bursicon): (prepupal stage P2, immunohistochemistry) PMID:12271490
- CadN (Cadherin-N): (wandering third instar larval stage, in situ reporter)
- Calr (Calreticulin): (wandering third instar larval stage, in situ reporter)
- CG10286 (uncharacterized protein): (wandering third instar larval stage, in situ reporter)
- CG10479 (uncharacterized protein): (wandering third instar larval stage, in situ reporter)
- CG12814 (uncharacterized protein): (wandering third instar larval stage, in situ reporter)
- CG14253 (uncharacterized protein): (wandering third instar larval stage, in situ reporter)
- CG4968 (uncharacterized protein): (wandering third instar larval stage, in situ reporter)
- CG7900 (uncharacterized protein): (wandering third instar larval stage, in situ reporter)
- CR43276 (pseudo): (wandering third instar larval stage, in situ reporter)
- Eip75B (Ecdysone-induced protein 75B): (wandering third instar larval stage, in situ reporter)
- esg (escargot): (wandering third instar larval stage, in situ reporter)
- Fas2 (Fasciclin 2): (dorsal closure stage, immunohistochemistry) PMID:15385159; (embryonic stage 15, immunohistochemistry) PMID:15385159; 6 more
- gl (glass): (late extended germ band stage, RNA in situ) PMID:15385159; (embryonic stage 15, RNA in situ) PMID:15385159; 8 more
- Herp (Homocysteine-induced endoplasmic reticulum protein): (wandering third instar larval stage, in situ reporter)
- Hmbs (Hydroxymethylbilane synthase): (wandering third instar larval stage, in situ reporter)
- hng3 (hinge3): (wandering third instar larval stage, in situ reporter)
- ITP (Ion transport peptide): (larval stage, immunohistochemistry) PMID:18418898
- Lk6 (Lk6 kinase): (wandering third instar larval stage, in situ reporter)
- lncRNA:CR43857 (long non-coding RNA:CR43857): (wandering third instar larval stage, in situ reporter)
- lncRNA:Hsromega (Heat shock RNA omega): (wandering third instar larval stage, in situ reporter)
- lola (longitudinals lacking): (wandering third instar larval stage, in situ reporter)
- Lst (Limostatin): (adult stage, immunohistochemistry) PMID:25651184
- Meltrin (meltrin): (wandering third instar larval stage, in situ reporter)
- Mob2 (Mob2): (wandering third instar larval stage, in situ reporter)
- mrt (martik): (wandering third instar larval stage, in situ reporter)
- Nak (Numb-associated kinase): (wandering third instar larval stage, in situ reporter)
- Nap1 (Nucleosome assembly protein 1): (wandering third instar larval stage, in situ reporter)
- NK7.1 (NK7.1): (wandering third instar larval stage, in situ reporter)
- Ptip (PAX transcription activation domain interacting protein): (wandering third instar larval stage, in situ reporter)
- Rho1 (Rho1): (wandering third instar larval stage, in situ reporter)
- spir (spire): (wandering third instar larval stage, in situ reporter)
- spri (sprint): (wandering third instar larval stage, in situ reporter)
- wun (wunen): (wandering third instar larval stage, in situ reporter)

Further genes annotated to more specific terms (33):
AstA-R2, Lk, Nos, dimm, Sur, tim, Start1, Treh, CG9184, ImpE2, kn, Irk1, Agpat3, svr, sNPF, Phm, Myc, Met, Cyt-b5, Ilp5, Crz, amon, trp, Proc, PICK1,
phtm, Fmo-2, tsl, Gagr, CG11437, Sirup, Ddc, gce

Identifier: FBbt:00005799
Synonyms: CC
Parent terms: is a neurohemal organ; part of retrocerebral complex
Child terms with annotated genes: embryonic/larval corpus cardiacum (36); adult corpus cardiacum (3)
